hcp-6 (Condensin-2 complex subunit hcp-6)
Caenorhabditis elegans, TFLink, small- and large-scale evidence

Targets (1182):
aagr-3, aakg-1, abhd-12, abl-1, abtm-1, acin-1, acl-6, aco-2, acs-19, act-1, act-2, act-3, acy-1, acy-4, adm-4, adr-1, agl-1, ags-3, agt-2, aha-1, ahcy-1, ahsa-1, ain-1, aip-1, air-1,
aka-1, alg-1, alg-5, algn-14, algn-5, algn-6, alh-6, alh-9, aman-2, amx-1, angl-1, apa-2, apb-1, aps-1, aps-3, aqp-10, aqp-2, arf-1, ari-1.1, ari-1.4, arid-1, arp-11, arv-1, arx-2, asb-2,
asg-1, asg-2, ash-2, atad-3, atf-6, atg-16.1, atg-16.2, atg-18, atg-3, atg-9, atg9, atm-1, atp-1, atp-2, atp-3, attf-2, attf-3, attf-5, atx-2, ave-1, bag-1, bath-36, bath-42, bcl-7, bet-2,
bir-1, bli-6, bra-1, bra-2, brc-1, bre-5, btbd-10, cacn-1, cal-5, calf-1, cap-2, capg-1, car-1, cas-1, cash-1, cbp-1, ccar-1, ccdc-47, cct-1, cct-4, cct-5, cct-6, cct-7, cct-8, ccz-1,
cdc-48.1, cdc-48.2, cdc-6, cdk-11.2, cdk-4, cdk-7, cdr-6, cebp-1, cebp-2, cec-1, cec-3, cec-5, ceh-20, ceh-38, ceh-39, ceh-93, cel-1, cept-2, cfim-1, cfim-2, cgh-1, chaf-2, chd-7, chmp-7, chp-1,
cic-1, cJTB-like, ckb-4, clec-104, clec-53, clec-57, clec-87, clpp-1, cls-2, clsp-1, clu-1, cmt-1, cnk-1, cnnm-1, cnnm-2, cnt-1, coa-5, cogc-2, cogc-6, coh-1, col-2, col-38, col-71, col-72, col-97,
copa-1, copb-2, copd-1, cope-1, coq-5, cox-14, cox-4, cox-5A, cox-5B, cox-6B, cox-6C, cpf-1, cpsf-1, cpz-1, crh-1, cri-3, crn-1, crt-1, csb-1, ctf-4, ctns-1, cul-4, cup-14, cup-2, cyb-1,
cyb-3, cyc-1, cyc-2.1, cye-1, cyl-1, cyn-10, cyn-5, cyn-7, cyn-8, cyp-25A4, czw-1, dad-1, daf-18, daf-19, daf-3, dao-4, dcn-1, dcp-66, ddb-1, ddp-1, ddx-17, dgk-2, dhhc-1, dhhc-10, dhhc-14,
dhhc-9, dhs-11, din-1, disl-2, dlat-2, dld-1, dli-1, dna-2, dnc-1, dnc-2, dnj-11, dnj-12, dnj-13, dnj-14, dnj-16, dnj-19, dnj-20, dnj-22, dnj-28, dnj-29, dnj-5, dnj-9, dnsn-1, dot-1.1, dpm-3,
dpy-23, dpy-27, drap-1, drp-1, drr-2, dscc-1, dsh-2, duxl-1, dvc-1, dyf-3, eaf-1, ears-2, eas-1, eat-16, ech-5, edc-4, eef-1A.1, eef-1B.1, eef-1B.2, eef-1G, eef-2, eel-1, efl-1, egg-5, egl-30,
ego-2, egrh-2, eif-1, eif-1.A, eif-2A, eif-2Bdelta, eif-2Bgamma, eif-3.B, eif-3.C, eif-3.D, eif-3.E, eif-3.G, eif-3.I, eif-3.J, eif-6, ekl-4, ekl-5, emb-1, emb-5, emc-1, emc-6, enpl-1, enri-1, enu-3.1, eor-1,
eor-2, epg-2, epg-4, epg-5, epg-6, epg-7, epn-1, ept-1, ergi-3, ero-1, evl-14, evl-18, exoc-8, exos-4.1, exos-8, fahd-1, farl-11, fau-1, fbxa-128, fbxa-153, fbxa-167, fbxa-66, fbxa-90, fbxb-45, fbxb-58,
fbxb-85, fbxb-88, fbxc-33, fcd-2, fcho-1, fem-1, fib-1, fic-1, figl-1, fipr-17, fkb-6, fkb-7, fkh-7, flap-1, fld-1, frg-1, ftt-2, fubl-3, fum-1, fust-1, gap-2, gap-3, gasr-8, gcc-1, gcy-33,
gcy-35, gei-6, gex-2, gex-3, gfi-3, git-1, gld-3, glit-1, glo-4, glr-6, gly-12, gly-9, gmeb-1, gmn-1, gmps-1, gob-1, gon-14, gpa-9, gpap-1, gpb-2, grld-1, grp-1, gsa-1, gsp-2, gst-27,
gst-43, gtbp-1, gtf-2E2, gtsf-1, haf-3, hars-1, hat-1, hcp-1, hcp-3, hcp-4, hcp-6, hda-6, hex-3, hgap-1, hil-2, hil-3, hil-7, him-19, hinf-1, his-1, his-11, his-2, his-24, his-3, his-4,
his-48, hmg-1.2, hmg-11, hmg-4, hmg-6, hmgs-1, hphd-1, hpk-1, hpo-10, hpo-18, hpo-29, hpo-35, hpo-9, hpr-17, hrpa-1, hrpf-1, hrpf-2, hrpk-1, hrpr-1, hrpu-1, hrpu-2, hsp-1, hsp-110, hsp-3, hsp-6,
hsp-60, hsp-90, hsr-9, hst-2, hst-6, htz-1, hum-5, hut-1, hyl-2, hyls-1, icd-1, icd-2, idh-2, idha-1, idhb-1, ifbp-1, ife-2, ifet-1, iff-2, iffb-1, ifg-1, ift-43, ift-81, ify-1, igcm-3,
ile-1, ile-2, ima-1, imb-2, imb-3, immt-1, imp-2, inf-1, ins-39, ints-11, ints-3, ints-4, inx-2, ire-1, iscu-1, islo-1, isp-1, isy-1, itr-1, ivns-1, jhdm-1, jmjd-1.2, jmjd-4, jph-1, jtr-1,
jun-1, kbp-3, kbp-4, kgb-1, kin-29, klc-1, klp-18, klp-20, knl-1, knl-3, krr-1, kup-1, lact-9, larp-1, lbp-4, lec-1, lem-2, lem-3, lem-4, lep-2, let-391, let-504, let-607, let-630, let-70,
let-92, lev-9, lex-1, lgg-2, lgg-3, lgl-1, lido-7, lin-13, lin-15B, lin-23, lin-25, lin-35, lin-38, lin-46, lin-49, lin-5, lin-53, lin-54, lin-56, lin-59, lin-66, lin-7, lin-9, lir-3, lit-1,
lmd-1, lmd-2, lmd-3, lnp-1, lpd-2, lpd-6, lpd-7, lrk-1, lsd-1, lsm-7, lst-5, lst-6, maa-1, mab-20, madf-11, madf-2, madf-9, maea-1, mafr-1, mage-1, mak-2, malt-1, manf-1, mans-3, maph-1.1,
mat-1, mau-2, mbf-1, mbk-1, mboa-7, mca-2, mcd-1, mcm-10, mcm-4, mcm-7, mcrs-1, mdf-2, mdl-1, mdt-1.2, mdt-19, mdt-22, mdt-26, mdt-6, mek-1, mek-5, mekk-3, mel-26, mep-1, mes-2, mes-6,
metl-1, metl-9, mev-1, mex-1, mib-1, micu-1, mig-13, mig-38, mig-5, miro-1, misc-1, miz-1, mlc-2, mnat-1, moag-4, mob-3, mog-4, mom-1, mpdu-1, mppb-1, mrck-1, mre-11, mrg-1, mrpl-1, mrpl-12,
mrpl-17, mrpl-28, mrpl-35, mrpl-37, mrpl-40, mrpl-45, mrpl-47, mrpl-49, mrpl-55, mrps-10, mrps-15, mrps-17, mrps-24, mrps-7, mrps-9, mrt-2, mtch-1, mtcu-2, mtm-3, mtm-5, mtr-4, mtx-1, mut-15, mvb-12, mvk-1,
mxl-2, myrf-1, nac-3, nap-1, nars-1, nas-10, natb-1, natc-1, nbet-1, ncs-2, ndc-80, ndk-1, nduf-6, ndx-6, ned-8, nefr-1, nfi-1, nfx-1, nfyc-1, nhl-2, nhr-119, nhr-228, nhr-255, nhr-47, nhr-48,
nhr-49, nhr-58, nhr-61, nhr-64, nhr-66, nhx-5, nipi-3, nmat-2, nog-1, nol-10, nol-14, nol-56, nol-58, nol-6, nola-3, nos-3, npp-12, npp-13, npp-14, npp-18, npp-19, npp-21, npp-25, npp-3, npp-7,
npp-8, npp-9, npr-23, nprt-1, nra-2, nrd-1, nrde-2, nrde-4, nrfl-1, nsf-1, nspc-17, nst-1, nsun-1, ntl-11, ntl-2.1, nucb-1, nuo-1, nuo-2, nuo-6, nurf-1, nxt-1, ogt-1, orc-1, orc-3, orc-5,
ostd-1, ostf-4, otub-2, pab-1, pab-2, pabp-2, pac-1, pafo-1, pak-2, pals-22, pals-27, paqr-1, paqr-2, par-2, par-5, pas-3, pash-1, patr-1, pbrm-1, pbs-2, pbs-7, pck-2, pcm-1, pcn-1, pcrg-1,
pde-12, pdhb-1, pdhk-2, pdi-2, pdi-3, pdi-6, pdp-1, peb-1, pen-2, pes-9, pfd-1, pfs-2, pgam-5, phb-1, phb-2, phf-34, pid-3, pigb-1, pigm-1, pign-1, pigx-1, pinn-1, pix-1, pkc-3, plp-2,
plrg-1, pnn-1, pola-1, polh-1, pos-1, pph-4.2, ppk-3, ppm-1.A, ppm-1.H, ppm-2, pqn-21, pqn-27, pqn-41, pqn-51, pqn-59, pqn-70, pqn-72, pqn-73, pqn-87, praf-3, prcc-1, pri-1, pri-2, prp-19, prp-21,
prp-31, prp-8, prx-19, pry-1, psf-1, ptrn-1, rab-1, rab-11.1, rab-18, rab-5, rab-6.2, rab-7, rab-8, rad-23, rad-51, rad-54.L, rae-1, ran-1, ran-4, ran-5, rbc-1, rbc-2, rbd-1, rbg-1, rbg-2,
rbg-3, rbm-12, rbm-3.1, rbm-3.2, rbm-42, rbpl-1, rbr-2, rbx-1, rde-12, rde-4, rde-8, rfc-4, rfp-1, rga-8, rgs-1, rgs-5, ric-7, rme-6, rme-8, rnh-2, rnp-2, rnr-1, rpa-1, rpa-2, rpb-10,
rpb-11, rpb-4, rpb-5, rpb-7, rpl-10a, rpl-10L, rpl-11.2, rpl-12, rpl-13, rpl-14, rpl-15, rpl-17, rpl-18, rpl-18A, rpl-19, rpl-21, rpl-22, rpl-24, rpl-26, rpl-28, rpl-29, rpl-3, rpl-30, rpl-31, rpl-32,
rpl-34, rpl-35, rpl-35A, rpl-36, rpl-36A, rpl-37A, rpl-38, rpl-39, rpl-4, rpl-41.2, rpl-5, rpl-6, rpl-7, rpl-7A, rpl-8, rpl-9, rpn-11, rpn-12, rpn-13, rpn-2, rpn-3, rpn-9, rps-10, rps-11, rps-12,
rps-13, rps-14, rps-15, rps-15A, rps-17, rps-18, rps-19, rps-20, rps-21, rps-23, rps-24, rps-26, rps-27, rps-27A, rps-28, rps-29, rps-3, rps-3A, rps-4, rps-8, rpsa-1, rpt-2, rpt-3, rpt-4, rsa-1,
rsd-3, rsl-24D1, rsp-1, rsp-2, rsp-3, rsp-6, rsp-7, rsp-8, rsr-1, rsu-1, ruvb-2, sam-4, san-1, sar-1, sas-6, sav-1, sax-1, scc-2, sco-1, scpl-1, scpl-3, scyl-1, sdc-3, sdha-1, sds-22,
sdz-14, sec-15, sec-16A.2, sec-22, sec-24.1, sec-3, sec-61.A, sec-61.B, sec-61.G, sel-12, sel-2, sem-5, sep-1, serp-1.1, set-10, set-16, set-17, set-21, set-26, set-4, set-6, sftd-3, sfxn-1.2, sgo-1, sgt-1,
simr-1, sin-3, sip-1, ska-3, skr-16, skr-21, slc-25A42, slc-25A46, slcr-46.3, slrp-1, sly-1, sma-9, smc-3, smc-4, smc-5, smcl-1, smcr-8, smg-1, smgl-2, smo-1, smr-1, sms-2, smu-2, sna-2, snap-1,
snb-1, snf-7, snfc-5, snpc-3.4, snr-1, snr-2, snr-4, snr-6, snrp-27, snrp-40.1, snt-2, snu-23, snx-1, snx-13, snx-3, sod-1, sod-2, sop-2, sor-3, spas-1, spat-1, spat-3, spc-1, spcs-2, spd-1,
spe-39, spn-4, spo-11, spr-1, spr-2, spt-5, sqd-1, sqv-3, sqv-8, sre-1, sre-23, srh-16, srh-170, srh-2, sri-5, srpa-68, srpa-72, sru-48, srz-42, srz-97, ssb-1, ssup-72, stau-1, sti-1, sto-4,
str-12, strm-1, suca-1, sucl-1, sucl-2, sup-17, supr-1, sur-2, swsn-1, swsn-3, swsn-4, syd-2, syf-1, syf-2, sym-3, sym-4, syp-4, sys-1, syx-5, szy-20, taf-12, taf-3, taf-4, tag-123, tag-131,
tag-266, tag-267, tag-273, tag-294, tag-30, tag-325, tag-340, tag-353, tag-65, tag-77, tap-1, tasp-1, tba-2, tba-7, tbc-14, tbc-3, tbc-9, tbcd-1, tbck-1, tctn-1, teg-1, tent-5, thoc-7, tiar-1, tiar-2,
tim-1, timm-17B.1, tin-9.1, tin-9.2, tmed-1, tmed-10, tmed-3, tmem-107, tmem-131, toe-1, tofu-5, tofu-6, tomm-20, tomm-7, top-2, trap-1, trap-2, trap-3, tre-1, tres-1, trm-2A, trpp-9, ttc-7, ttll-4, tub-2,
tufm-1, twf-2, txdc-9, txt-19, uba-5, ubc-12, ubc-18, ubc-20, ubc-3, ubc-6, ubc-7, ubh-4, ubq-2, ubql-1, ubr-4, ubxn-3, ubxn-6, ucr-2.1, ucr-2.2, uev-1, ufc-1, ufd-1, ufd-2, ufd-3, ufm-1,
uggt-1, unc-108, unc-112, unc-115, unc-14, unc-16, unc-23, unc-27, unc-33, unc-37, unc-40, unc-50, unc-69, unc-7, unc-73, unc-84, unc-85, unc-94, usp-14, usp-39, usp-48, utp-20, utx-1, vab-1, vab-10,
vang-1, vars-1, vbh-1, vha-1, vha-12, vha-13, vha-15, vha-18, vha-19, vha-8, vig-1, vnut-1, vpr-1, vps-2, vps-24, vps-26, vps-32.1, vps-35, vps-36, vps-37, vps-4, vps-51, vps-60, wapl-1, wdfy-3,
wdr-46, wdr-5.3, wdr-60, wee-1.3, wht-2, wip-1, wrb-1, wrm-1, wts-1, wve-1, wwp-1, xbp-1, xnd-1, xol-1, xpo-2, Y74C10AM.1, ymel-1, zen-4, zfp-2, zfp-3, zip-2, zip-4, zipt-7.2, zipt-9, znf-207,
znf-598, zoo-1, ztf-23, ztf-3, ztf-7, ztf-9, zyg-1
